# DMPK kinase family

Organism: Homo sapiens
Source: HGNC gene groups

The DMPK kinases are members of the AGC kinase family with a conserved domain architecture of N-terminal kinase domains followed by a predicted coiled-coil domain and C-terminal regulatory domains that mediate a variety of protein-protein and protein-membrane interactions. While many AGC kinases are regulated by phosphorylation of motifs in their activation loop or C-terminal tail, the DMPK kinases are not. Instead, their N-terminal capped-helix bundle (CHB) domain cooperates with the C-terminal tail to maintain the kinase domain in a homodimeric, active conformation with an ordered activation loop. Protein kinases of the DMPK family are critical regulators of actomyosin contractility in cells. References: PMID:26090570, PMID:36854301.

Members (2):
- CIT (citron rho-interacting serine/threonine kinase)
- DMPK (DM1 protein kinase)

Further genes annotated to more specific terms (5):
CDC42BPG, CDC42BPB, CDC42BPA, ROCK2, ROCK1

Identifier: HGNC group 3489
Parent terms: subgroup of AGC family kinases
Child terms with annotated genes: CDC42 binding protein kinase family (CDC42BP) (3); Rho associated coiled-coil containing protein kinase family (ROCK) (2)
